Disease: Immune Reconstitution Inflammatory Syndrome
Species: Homo sapiens
Database: DisGeNET, all sources
UMLS: C1619738
Class: Disease or Syndrome

Score below 0.1, mostly text-mined (33):
TNF CCR6 CXCR3 ACTG1 BRCA1 CASP1 CD14 TNFRSF8 CRP CSF2 FCGR3A FCGR3B UTS2R IFNG IL1A IL1B IL7 CXCL8 IL10 IL12B IL18 CXCL10 LAMC2 LGALS9 CCL5
SLC11A1 VDR IL18R1 TREM1 RHOF DCLRE1C RNF34 IL23R
